Set: SARS perturbation; 214 Down Genes from GEN3VA; Human airway epithelium (HAE) cells; Accession: GSE47961 Platform: GPL6480; Entry 3
Species: Homo sapiens
Database: Enrichr library COVID-19 Related Gene Sets 2021
Study: GSE47961
Set type: gene sets from coronavirus studies: infection signatures, host interactors and screen hits
Resource: https://maayanlab.cloud/covid19/

Genes (176):
ABO, ADAMTS15, ADAMTS5, ADCYAP1R1, ADORA2A, AFAP1L2, AMPD1, ANKRD7, ANXA13, ARSI, ASIP, ASTN1, ATP1B2, ATP6V0D2, BANF1, BGN, BMP6, BPI, CARTPT, CCK, CD207, CDH6, CELF5, CES5A, CGB1,
CHIA, CHRNA6, CHRND, CLCNKA, COL3A1, COL4A2, COL5A2, COMP, CRLF2, CSF2RB, CSMD2, CSPG4, CSRP3, CT55, CXCL13, CXCL14, DKK2, DMRT1, DPYSL3, DUSP26, ECM1, EPPIN-WFDC6, EVI2B, FBXO40, FDCSP,
FGF5, FLI1, FLRT2, FMO3, FN1, FRMPD2, GATA2, GIPC3, GJC3, GLI1, GLYATL1, GPRC5D, HHLA1, HLA-DQA1, HPGDS, HSPB3, IFNA6, IGFL2, IL2RG, INSL4, INSL5, ISLR2, ITGB3, KANK4, KIAA1549L,
KIAA1614, KIAA1755, KIR3DL3, KL, KLHL10, KLHL33, KLK6, KRT20, KRT74, KRTAP12-2, LAPTM5, LMAN1L, LOXL2, LRRC17, LSMEM2, MAP1B, MAPK8IP3, MME, MMP10, MMP12, MMP2, MMP24, MMP9, MPEG1, MS4A12,
MYL9, MYLK, MYO3A, NKAIN4, NLRP14, NLRP4, NOX4, NR2E1, NTRK1, ONECUT1, OR2A25, OR2W1, OR4A15, OR4C15, OR52B2, OR52K2, OR5A1, OR5P2, OR8U1, OXTR, PAMR1, PCDHGB2, PI15, PI16, PIK3C2G,
PIWIL2, PLAC1, PMCH, POU5F2, PRAP1, PRSS1, PSKH2, PTH1R, PTPRB, RAMP1, RAMP3, RASL11B, RGS4, ROR1, RSPH1, SCN2A, SCN3A, SLC17A4, SLC18A3, SLC26A4, SLC45A2, SLC6A2, SNCB, SPARC, SPOCK1,
SPRY4, STAT4, STC1, STK32A, SYT10, TAAR2, TAGLN, TAS2R50, TAS2R9, TBX18, TECTA, TF, THSD7B, TMEM130, TRPM3, TXK, UNC80, VCAN, VIM, VN1R5, VPREB1, WFIKKN2, XIRP2, ZNF385B, ZSCAN1,
ZSCAN4
